# Alternating hemiplegia of childhood

Organism: Homo sapiens
Source: DisGeNET, all sources
Class: Disease or Syndrome

Score 0.3 or more (4):
ATP1A3, ATP1A2, SLC1A3, CACNA1A

Score below 0.1, mostly text-mined (4):
SLC2A1 ADCY5 TBC1D24 TANGO2

UMLS: C0338488
